ZNF629 (zinc finger protein 629)
Homo sapiens, ChEA3 tissue library, fibroblast

Content: genes co-expressed with the factor in samples of this tissue

Co-expressed genes (300):
NISCH, MAU2, SOCS7, INPPL1, TAOK2, CCZ1, LTB4R2, PCF11, SETD1A, CRTC1, RETREG2, FBXL19, BAG6, GTF3C1, ZC3H7B, EEF2, PPP1R9B, SBF1, GBF1, TMEM51, SLC35D1, SPTAN1, ATXN7L3, RNF40, PIP4K2B,
ZNF512B, FKBP8, KDM5C, IHO1, NUMA1, ZNF646, STRN4, TRIR, CHD4, SIX5, TCEA2, PPP1R14D, ADD1, NOP9, MFN2, ZSWIM8, TNPO2, EI24, RP11-691N7.6, MAZ, EXOC7, FAM53B, KIF1C, PRRC2A, LDB1,
SMG5, ALDH16A1, EHMT2, ZNF282, MINK1, UPF1, MTOR, RABL6, LLGL1, AC005176.2, CDC42BPB, GRK2, BRSK1, PMPCA, NSMCE1, SUPT6H, CHD8, PRPF8, RPTOR, AP2A1, REPIN1, ZBTB7B, FITM2, BLTP2, IRF2BP1,
TCF20, CALM3, HDLBP, AP3D1, CELF1, FAM168B, SUPT5H, FAM168A, SMCR8, CMTR1, NEURL4, CENPB, SENP3, PBX2, RGP1, GLYR1, TRIM56, EVI5L, ZZEF1, EIF4G1, DLG4, PLCG1, THRA, ZNF609, CHD3,
ACIN1, GTF2F1, TMEM259, U2AF2, MTA2, MAPK8IP3, USP20, CIC, GPSM1, NACC1, FZR1, EIF3B, MAP2K2, ARHGEF11, MEGF8, AKAP8L, DGKZ, HTT, LONP1, RAB11FIP3, RBM15B, DDX23, POM121C, SCAF1, DUS1L,
DYNC1H1, USP19, CCAR2, C15orf62, MLLT6, SYMPK, ZNF316, ZNF777, BAHD1, LZTS2, PEX5, TRAPPC10, GIPC1, PI4KA, AKAP17A, PRRC2B, MYO18A, EDC4, INTS1, RHOG, NCOR2, KIFC2, AP2A2, CAMSAP1, GCN1,
USP5, ZBTB4, PKN1, FOXK2, TRAF7, IRS1, PIK3R2, SLC4A2, SCAP, EIF4H, ELOVL5, SEC16A, POLR1A, ABCG5, REXO1, WDR82, DNM2, RP11-198M15.1, TBC1D9B, UBTF, NCDN, FAM171A2, SCRIB, AMBRA1, GTPBP1,
GNB1, GSE1, ORMDL3, HECTD4, SUGP2, TMEM63B, DTX3, LEMD2, PTPA, ARHGEF18, GTF2I, TRRAP, NSUN3, GAK, DGCR2, MGRN1, AKT1, PPP6R2, CLUH, MPRIP, OTUD5, ANXA6, ERF, MADD, TLE5,
BTBD2, PKD1, ATRN, ARFGAP1, DDB1, SNRNP70, USF2, USP35, PITPNM1, WDTC1, CAPN15, XPO6, SCRN1, FLNA, PSMD3, CYFIP1, GDI1, ZBTB22, MCM3AP, HNRNPA3P5, SND1, KCTD20, STK11, BCL9L, CEP170B,
ZSCAN20, ZNF598, CLPTM1, PRR12, RAD23B, TM9SF1, NOMO1, ILRUN, MLLT1, ADGRB2, UBA1, ZNF205, MOGS, BRD1, MTA1, SH2B1, FSCN1, YBX1, DGKA, CUL7, GNAS, TBC1D16, DHX30, GALNT2, ABR,
HIRA, PHRF1, HUWE1, HNRNPUL1, RXRB, MAPK8IP1, STIMATE, VPS18, DVL1, CLSTN1, QPCTL, PPP1R37, NSMF, NPLOC4, GSK3A, MARK2, PPP6R1, SPINDOC, CLIP2, AKT1S1, DDX17, SLC39A7, ZNF592, GOLGA2P7, DNAJB2,
HCFC1, ATP9A, PPP1R12C, FBRS, ABL1, DCAF5, PLXNA1, MED12, PTPRS, CDK16, MAST2, PFKL, AGPAT1, MAP7D1, NFE2L1, RRBP1, CSNK1D, GANAB, CD151, CTDP1, FOXO4, APH1A, CORO6, ZNF787, SLC2A4RG
